# T cell selection

Organism: Homo sapiens
Source: Gene Ontology annotations
Aspect: biological process
Evidence codes: IDA direct assay; NAS non-traceable author statement; TAS traceable author statement

The process in which T cells that express T cell receptors that are restricted by self MHC protein complexes and tolerant to self antigens are selected for further maturation.

Genes annotated directly (3):
- CD1D (CD1d molecule): involved in, TAS PMID:14500461
- CD4 (CD4 molecule): involved in, IDA PMID:9551897
- CD74 (CD74 molecule): involved in, NAS PMID:10981873

Further genes annotated to more specific terms (45):
AIRE, BATF, BTNL3, BTNL8, CCR7, CD3D, CD3E, CD3G, CTSL, FOXP3, GLI3, IL6, IL6R, IL6ST, IRF4, JAG2, JAK1, LY9, MTOR, NFATC3, PSMA1, PSMA2, PSMA3, PSMA4, PSMA5,
PSMA6, PSMA7, PSMB1, PSMB10, PSMB11, PSMB2, PSMB3, PSMB4, PSMB9, RHOA, SHH, SLAMF6, SOCS3, SPN, STAT3, TBX21, THEMIS, TOX, ZAP70, ZFPM1

Identifier: GO:0045058
Synonyms: T lymphocyte selection; T-cell selection; T-lymphocyte selection
Parent terms: is a immune system process; part of T cell differentiation
Child terms with annotated genes: beta selection (1); positive T cell selection (24); negative T cell selection (5); thymic T cell selection (24); extrathymic T cell selection (2)
